Organism: Caenorhabditis elegans
Source: WormBase anatomy annotations

Genes expressed here (5):
- egl-18 (Putative transcription factor egl-18): WBPaper00004833
- elt-6 (Transcription factor elt-6): WBPaper00004833
- hcp-3 (Histone H3-like centromeric protein hcp-3): uncertain, WBPaper00005281
- hlh-2 (Helix-loop-helix protein hlh-2): WBPaper00002826
- nhr-2 (Nuclear hormone receptor family member nhr-2): uncertain, WBPaper00002779

Genes expressed here: WBPaper00040986 (18):
die-1, dpl-1, dhhc-10, ceh-43, egl-27, ceh-21, madf-10, fkh-4, cdc-5L, pbrm-1, R144.3, sup-37, saeg-2, myrf-2, C25D7.10, ceh-41, lin-26, eor-1

Structure: ABalaapap
embryonic cell
Identifier: WBbt:0006626
Parent terms: is a embryonic cell
